Organism: Homo sapiens
Source: Rat Genome Database Pathway Ontology annotations
Evidence codes: EXP inferred from experiment

Genes annotated directly: EXP from SMPDB (12):
- MTHFD1L (methylenetetrahydrofolate dehydrogenase (NADP+ dependent) 1 like)
- MTHFR (methylenetetrahydrofolate reductase)
- FPGS (folylpolyglutamate synthase)
- DHFR (dihydrofolate reductase)
- FTCD (formimidoyltransferase cyclodeaminase)
- ALDH1L1 (aldehyde dehydrogenase 1 family member L1)
- MTHFD2 (methylenetetrahydrofolate dehydrogenase (NADP+ dependent) 2, methenyltetrahydrofolate cyclohydrolase)
- SLC46A1 (solute carrier family 46 member 1)
- GGH (gamma-glutamyl hydrolase)
- MTFMT (mitochondrial methionyl-tRNA formyltransferase)
- MTHFD1 (methylenetetrahydrofolate dehydrogenase, cyclohydrolase and formyltetrahydrofolate synthetase 1)
- MTHFS (methenyltetrahydrofolate synthetase)

Pathway: methotrexate pharmacodynamics pathway
The pathway of methotrexate-target interaction and of the biochemical or physiological responses to drug. The impact of MTX on cancer and rheumatoid arthritis is thought to arise through distinct mechanisms and pharmacodynamics pathways. Genetic variations can cause differences in the response of the organism to the drug.
Identifier: PW:0000932
Parent terms: is a methotrexate drug pathway
